Organism: Mus musculus
Source: Alliance of Genome Resources curated wild-type expression
Aspect: anatomical structure

Genes expressed here (27):
- Barhl1 (BarH like homeobox 1): (TS22, RNA in situ) PMID:16384683; (TS22, RNA in situ) PMID:15044550; 1 more
- Barhl2 (BarH like homeobox 2): (TS22, RNA in situ) PMID:14998930
- Bsx (brain specific homeobox): (TS24, RNA in situ) PMID:14678827; (TS20, RNA in situ) PMID:14678827; 1 more
- Cdh11 (cadherin 11): (TS22, RNA in situ) PMID:8853994; (TS24, RNA in situ) PMID:8853994
- Dmrtb1 (DMRT-like family B with proline-rich C-terminal, 1): (TS26, RNA in situ) PMID:41630050; (TS20, RNA in situ) PMID:41630050
- Ebf1 (early B cell factor 1): (TS21, RNA in situ) PMID:9389446
- Ebf2 (early B cell factor 2): (TS20, RNA in situ) PMID:9211912; (TS21, RNA in situ) PMID:9389446
- Ebf3 (early B cell factor 3): (TS21, RNA in situ) PMID:9389446
- Epha7 (Eph receptor A7): (TS20, immunohistochemistry) PMID:10640695; (TS22, immunohistochemistry) PMID:10640695
- Foxb1 (forkhead box B1): (TS22, RNA in situ) PMID:9136764; (TS20, RNA in situ) PMID:9136764; 1 more
- Fto (FTO alpha-ketoglutarate dependent dioxygenase): (TS21, RNA in situ) PMID:18256137
- Fzd1 (frizzled class receptor 1): (TS20, RNA in situ) PMID:17582687
- Fzd2 (frizzled class receptor 2): (TS20, RNA in situ) PMID:17582687
- Fzd4 (frizzled class receptor 4): (TS20, RNA in situ) PMID:17582687
- Id2 (inhibitor of DNA binding 2): (TS20, RNA in situ) PMID:7637581; (TS22, RNA in situ) PMID:7637581
- Med1 (mediator complex subunit 1): (TS25, RNA in situ) PMID:12270043
- Mirlet7d (microRNA let7d): (TS27, RNA in situ) PMID:31653921; (TS24, RNA in situ) PMID:31653921; 1 more
- Otp (orthopedia homeobox): (TS22, RNA in situ) PMID:14678827; (TS24, RNA in situ) PMID:14678827
- Pitx2 (paired-like homeodomain transcription factor 2): (TS22, RNA in situ) PMID:14975719
- Plp1 (proteolipid protein (myelin) 1): (TS27, RNA in situ) PMID:7869079; (TS20, RNA in situ) PMID:7869079; 1 more
- Pou3f4 (POU domain, class 3, transcription factor 4): (TS20, RNA in situ) PMID:11356266
- Rgma (repulsive guidance molecule family member A): (TS22, RNA in situ) PMID:15053976
- Rgmb (repulsive guidance molecule family member B): (TS22, RNA in situ) PMID:15053976
- Rpgrip1l (Rpgrip1-like): (TS21, RNA in situ) PMID:18256137
- Sim1 (single-minded family bHLH transcription factor 1): (TS24, RNA in situ) PMID:8812055; (TS20, RNA in situ) PMID:8812055
- Sim2 (single-minded family bHLH transcription factor 2): (TS20, RNA in situ) PMID:8812055; (TS24, RNA in situ) PMID:8812055
- Zbtb16 (zinc finger and BTB domain containing 16): (TS20, RNA in situ) PMID:7623123

Further genes annotated to more specific terms (59):
Gzmk, Elmo3, Plxna3, Rbfox3, Trerf1, Elmo2, Pafah1b3, Galnt17, Bsg, Atp8a1, Ctnna2, Bdnf, Podxl, Cntn5, Emx2, Plat, Pafah1b1, Kcnip2, Adgrv1, Cdk14, Kcnip4, Pcp4, Cygb, Ankfn1, Efna5,
Nefm, Fat3, Sv2a, Lsamp, Rrp15, Scrt2, Adam11, Usp8, Mecp2, Wfs1, Grm8, Neto2, Plxna1, Fgf14, Epha5, Elmo1, Ostf1, Plxna2, Nexmif, Kcnip1, Sall3, Hspb8, Gtf2ird1, Scrt1, Ntrk2,
Rcan1, Manf, Flt3, Mef2a, Rorb, Nrp1, Kcnip3, Calb1, Myf5

Structure: mammillary area
Identifier: EMAPA:36778
Parent terms: part of hypothalamus
Child terms with annotated genes: mammillary body (63)
